# nutrient storage

Organism: Candida tropicalis MYA-3404
Source: Gene Ontology annotations
Aspect: biological process
Evidence codes: IEA electronic annotation

The accumulation and maintenance in cells or tissues of a nutrient, a substance that is used by an organism to survive, to grow, and to reproduce; such as proteins, vitamins, and minerals. Nutrient reserves can be accumulated for mobilization and utilization when needed.

Genes annotated directly: acts upstream of or within, IEA (8):
BCY1 CYR1 IRA2 PDE1 PDE2 RAS1 TPK1 TPK2

Identifier: GO:0170062
Parent terms: is a cellular process
